dermatan sulfate proteoglycan metabolic process
Xenopus tropicalis, Gene Ontology annotations

The chemical reactions and pathways involving dermatan sulfate proteoglycans, which consist of a core protein linked to a dermatan sulfate glycosaminoglycan. The dermatan sulfate chain is composed of the repeating disaccharide unit beta-(1,4)-D-hexuronic acid-beta-(1,3)-N-acetyl-D-galactosamine. The former can be a mixture of sulfated and nonsulfated D-glucuronic and L-iduronic acids, and the latter can be O-sulfated.

Identifier: GO:0050655
Synonyms: chondroitin sulfate B proteoglycan metabolic process; chondroitin sulfate B proteoglycan metabolism; dermatan sulfate proteoglycan metabolism; dermatan sulphate proteoglycan metabolic process; dermatan sulphate proteoglycan metabolism
Parent terms: is a proteoglycan metabolic process
Aspect: biological process
Evidence codes: IBA biological aspect of ancestor

Genes annotated directly: involved in, IBA (4):
dsel LOC100497654 dse chst14
